# 14517214-Table2

Organism: Homo sapiens
Source: Harmonizome dataset GeneSigDB Published Gene Signatures
Set type: PubMedID
Association: gene-PubMedID associations by PubMedID of publication reporting gene signature
Measurement: association by data aggregation

Genes (32):
A2M, AKR1B1, CRADD, FOXO1, FXR2, GAL, GATA2, GJA1, GP9, H1-10, HLA-B, ICAM2, IFI27, IFI6, ISG15, ITGB5, KLRC1, KLRK1, LYL1, MAP1B, MMRN1, MYC, OAS2, PFN2, PLOD2,
RIN1, SERPINB1, SULT1A4, TBXAS1, THBD, TNFSF10, ZBTB48

Study: PMID:14517214
Link: http://genesigdb.org/genesigdb/signaturedetail.jsp?signatureId=14517214-Table2
